# PMC5364060-NIHMS808256-supplement-supp table1.xlsx-LG1 Pathways Down - Genes-Interferon Gamma Response

Organism: Homo sapiens
Source: Enrichr library Rummagene signatures
Set type: gene sets mined from supplementary tables of open-access papers
Resource: https://rummagene.com/

Labelled down (50):
STAT3 TRAFD1 PTPN1 ZNFX1 NCOA3 CASP1 USP41P KLRC4-KLRK1 STAT2 IL18BP PFKP GZMA MT1X TRIM21 NFKB1 PML SAMD9L CASP3 GCH1 CCL2 ITGB7 USP18 KLRK1 CASP5 PTPN6
C1R MYD88 BTG1 CASP7 IFIH1 BANK1 ARID5B FGL2 IL7 PTPN2 IL15 MT2A ISG15 TRIM26 IFITM3 IFNAR2 HIF1A IFITM2 CDKN1A IL15RA SP110 CASP8 CASP4 IFI44 TAPBP

Study: PMC5364060
